tRNA (guanine(9)-N(1))-methyltransferase activity (GO:0052905)
Mus musculus, miEAA, GO Annotations indirect mature

microRNAs (29):
mmu-miR-804, mmu-miR-34b-5p, mmu-miR-298-5p, mmu-miR-1195, mmu-miR-34a-5p, mmu-miR-706, mmu-miR-665-3p, mmu-miR-342-3p, mmu-miR-136-5p, mmu-miR-449b, mmu-miR-1199-5p, mmu-miR-34c-5p, mmu-miR-546, mmu-miR-709, mmu-miR-5135, mmu-miR-139-5p, mmu-miR-10b-5p, mmu-miR-24-3p, mmu-miR-3079-5p, mmu-miR-339-5p, mmu-miR-759, mmu-miR-3106-5p, mmu-miR-3089-5p, mmu-miR-466f-3p, mmu-miR-449a-5p,
mmu-miR-449c-5p, mmu-miR-3082-5p, mmu-miR-1896, mmu-miR-10a-5p
